# BATF3 (basic leucine zipper ATF-like transcription factor 3) (part 1 of 2)

Organism: Homo sapiens
Source: GTRD 20.06
Method: at least one ChIP-seq meta-cluster of the factor in the promoter, -1000 to +100 bp from the transcription start site

Bound genes (5023):
FER1L4, ENSG00000259404, SEZ6L, AC021491.1, H3P42, LOC100421259, FARP1, CTSK, AC036222.1, GCNT1, IQCF4P, ZBTB44-DT, CXCL11, AL513165.1, TMEM259, LOC105371773, PTPRE, ENSG00000234336, NINL, MIR6780A, CRKL, CCDC88C, SOX10, ZNF555, ENSG00000249249,
ENSG00000270378, LOC643014, RNA5SP506, BCL2L13, TAS2R13, MTHFD1L, SMDT1, MCUB, ENSG00000236591, AC005479.1, SPACA3, ENSG00000236828, CD2AP, ENSG00000231723, CTSH, WDR91, ENSG00000253198, MCRIP1, OR7E59P, CYP2C8, ZDHHC16, AL078612.1, ANXA3, ZMYM6, ENSG00000232104,
TET2, ENSG00000280241, RPS27AP5, RMDN1, ENSG00000182912, AC011466.1, YTHDC1, AL359636.1, ENSG00000249289, ENSG00000228242, ENSG00000236349, CSNK1G2, MAP3K4, ENSG00000267779, TRIM69, PIWIL2, OGFRL1, ZFHX4-AS1, EIPR1, BRSK1, HILPDA, KRT8P3, AC074257.1, PHACTR1, MIR550B1,
MRPS15, ANKRD28, MED28, PYCR2, NUP155, HTR3A, SLC22A23, ENSG00000226664, TMEM114, THSD4, ENSG00000228952, ADAT1, JPT1, PRR29-AS1, LOC112268431, EIF3H, ENSG00000237666, AL137779.1, SND1, FAM227B, SCARA5, CDC25A, AC090844.2, QSER1, GGA2,
ACTG1P14, ENSG00000225964, TTC6, H2BC5, AC020651.1, DTNA-AS1, GGA1, CAMK2B, KALRN, CHLSN, CZIB, FLI1, FXYD4, MIR4439, RNU6-354P, ENSG00000267518, SPICE1, CEP128, BTF3L4, ENSG00000249572, LINC00229, AC005972.1, ENSG00000248538, LOC100421465, AP001033.2,
EVA1A-AS, INSYN2A, KCTD3, ENSG00000228173, NDUFA7, ENSG00000231529, DOCK4, STAT6, TPTE2-AS1, KIR2DL4, ENSG00000232240, TRIM24, PTPN6, ENSG00000276100, OR4K5, RASSF1-AS1, SNRPCP10, NSUN7, SLC35F5, AP1G1, DEPDC5, THUMPD2, RNA5SP388, C18orf32, LOC105371129,
ST6GALNAC2, AC010486.2, AP1AR, COTL1, ENSG00000262691, GLYR1, MRTO4, WIPF1, PAK3, MCTP1, LOC100287498, IGFBP6, ENSG00000251011, PEMT, CORO7, SUSD1, PSMD3, CCT6B, EMC8, MYOF, AC112721.2, PGK1, SHMT2, AL034376.2, MARCHF10,
ENSG00000280326, LGR4, ENSG00000260724, CFLAR-AS1, TENT5D, AC079226.2, TPM4, TENT4B, AL365273.1, SH3RF2, HDAC9, SYNRG, CDC42BPB, SAMSN1-AS1, AKNAD1, OR7E38P, TM7SF3, ENSG00000223605, DUX4, FRG1-DT, RGS18, PDCD1LG2, RCHY1, NPHS2, HBS1L,
IGHD3-16, ERI2, ZBTB20, NRAD1, CPEB2-DT, MIDN, AL161638.2, TMEM217, ENSG00000267376, PRELID2, CDK11A, C10orf95-AS1, CLASP1, AC009087.1, ENSG00000283451, AL450992.1, PRDX6-AS1, AC008083.2, ENSG00000267097, MNT, C2CD2, TDP1, SMPDL3B, ZSCAN2, PMCH,
SMIM15, LRIG3, GFPT2, GATM, RPS12P9, RP1, TRGV2, AL355810.1, LINC01728, ATP6V0C, ENSG00000279584, THADA, PLCE1, MPP1, ENSG00000260905, RXFP4, ENSG00000235672, KCNJ2-AS1, JAGN1, EXT2, ENSG00000229140, FOSL1, BLVRA, ZCRB1, ENSG00000233766,
R3HDM1, ENSG00000271264, F11, H2AC12, ZNF189, AP005264.3, SCARNA3, FLJ46284, COBLL1, PRR14L, SMBD1P, JAG1, AL110505.1, TTC23, RBM39, ENSG00000269941, LOC124900212, AC114550.3, RAD18, SLA, RPS10P14, AC021146.12, MDM4, GDE1, LOC124903956,
PTTG1IP2, EPS15, ENSG00000217085, LILRB1, DCUN1D2, TBL3, ENSG00000281162, LINC00494, GBP2, C19orf47, ALG3, CYTIP, AC009950.1, ENSG00000257336, SMG9, IPO11, ANKRD22, CEBPG, ODAD2, ZNF385D-AS1, ENSG00000259287, IVNS1ABP, PRX, CAPS, ENSG00000276923,
ENSG00000279775, LMAN1L, EFHC1, ID1, TCF25, HMMR, MARCHF6, DMBX1, AZIN1, LDB3, ENSG00000257720, RPL37A, ITGB2-AS1, RN7SKP265, ENSG00000223797, DDX47, TTLL11-IT1, ACTL7A, E4F1, SLC1A1, ENSG00000225746, SLC30A6P1, CHEK2, RAC1, RN7SL2,
ENSG00000235786, GPR3, SEPTIN9, RMC1, FKBP1A, RAB30-DT, NCEH1, LINC01526, PARVG, ENSG00000253543, ENSG00000122043, RANBP3, MCCC2, RSRP1, ENSG00000228547, STK38L, TEX9, HAUS5, CFAP69P1, PNPLA6, CYMP-AS1, SLC38A1, ENSG00000280085, BANK1, CDT1,
KRTAP17-1, IKZF2, ENSG00000231567, RNU6-939P, HLA-DQA1, DDX27, CSTA, KLRD1, AC020922.4, TMEM91, TPT1, GALNT5, C1orf162, ENSG00000215483, LINC00971, PAPOLG, CSF3R, ENSG00000232175, EHF, LINC02351, GRK4, TRAPPC1, OSR2, ENSG00000260000, SPRED2,
YJU2B, LINC00906, CD28, FO704657.1, ENSG00000235115, ENSG00000232504, ARL4A, IL16, MTCO3P12, TRIM31, CELF1, LINC01884, SUGCT, EIF4B, MARVELD2, SLC38A9, RAB18, GON4L, MOK, MT-TS2, P4HB, RNU6-1014P, ERI3, DLX1, RYR2,
SLC39A10, AGPAT4, HAUS8, LAMA2, AC005540.1, RN7SKP92, SCFD2, FAM193A, FBXL2, KNL1, MIR153-2, ENSG00000250910, ENSG00000270896, ISG20L2, CDKN3, AC131159.1, ENSG00000269968, TAOK3, DNAI4, LOC100422614, S100Z, LINC02218, DHX15, PLGRKT, PTK2,
ZNF385B, LOC391713, PLK4, TRAV8-4, ALG1L2, CBFA2T2, B4GALT6, SOCS7, UBE2J1, CUEDC1, AC006213.4, ENSG00000230187, LOC101928475, AC135782.2, PUS1, DNASE1L3, JOSD2, LINC00861, SF3B4, FBXO34, ISOC2, LCN15, RPL35AP17, C2orf76, GBA1,
C3, RNF41, PFAS, LINC01011, ENSG00000237298, ENSG00000233673, WT1, CCND2, THAP8, ENSG00000258623, HOXB9, ENSG00000232173, AKT3, ZBED3-AS1, LRRC59, ENSG00000239405, FOCAD-AS1, RNU7-1, EXD3, DCUN1D5, CDC42, SPP1, LRBA-AS1, RPGR, KCNN3,
LINC01537, RTKN, GULP1, PPP3CA, STX12, SOX5, AKAP7, AL138963.1, FASLG, NUBPL, BPESC1, MPRIP, CLIC5, PCAT7, ZNF649-AS1, MIR4493, UTS2B, AP001007.3, TMEM198, AC007106.1, CD274, CHTF18, AL162632.3, ENSG00000228589, BCS1L,
THAP9, CLCN3, ADCY7, UMOD, MIR548H2, CCDC124, RORC, ENSG00000267239, LOC105372753, C3orf49, LPO, CHCHD5, UBA52, AKAP13, MIR3143, ENSG00000230501, ANAPC1, SIPA1L1, ANP32AP1, MIR3926-2, RPL30P12, HERC5, IFT27, PLPPR4, DXO,
ENSG00000232815, C12orf42, RNA5SP493, RNU6-293P, NT5DC1P1, LINC02210, CNOT11, RN7SL1, ATAD1, SNF8, MUC22, SPATC1L, SLC26A4, LOC101927237, ODAPH, VEZF1, AC005537.1, SDK1, RPL23AP39, ENTR1, RNU2-5P, LOC124900414, TXNDC15, AP3S2, LAMTOR5-AS1,
TRIM22, RSPO2, MKNK2, ENSG00000268870, GET1, ENSG00000241286, TUBD1, ECPAS, RNY3P11, TBC1D32, SUPV3L1, CYTH4, ENSG00000258012, R3HDM2, TNKS, AP001160.3, PCDHGA5, RFX5, MCC, ZDHHC11, AGPS, CEP295, WFDC11, AC087239.1, ESYT2,
MTCYBP9, RNU6-517P, ENSG00000253887, AC004494.1, ENSG00000217120, H2BC18, PJA1, RNU6-266P, AQP3, AC006460.1, LIAS, RPAP3, RBM25, EBPL, ARL14EPL, LOC644169, FBXL20, ENSG00000267174, ENSG00000256799, ATP6V0A2, ZNF623, OR4C4P, ENSG00000263809, ENSG00000236420, ENSG00000226472,
BRD1, INAVA, AL136537.1, CDK5RAP3P1, PRDX4, NBR2, SPATA12, CLCN6, ENSG00000249557, IQCB1, SLC2A4RG, AC099541.1, CD63, TARDBP, ENSG00000273049, SNX25, AP1M1, DCBLD1, ZBTB41, ENSG00000227406, UBAP1, CCL15, ADAT2, PRKG1, AKAP6,
NBAS, ALMS1, ENSG00000262772, MLLT11, PTPA, UBQLN1-AS1, ENSG00000170919, ENSG00000243280, LINC02615, STX5, RNPS1, AC073539.1, AC015819.2, REST, ENSG00000235088, ENSG00000260669, AC068672.3, LOC105373496, CD163L1, NCOA7, ENSG00000274769, KRT8, ENSG00000218125, SLC12A6, CDH11,
KRTAP2-4, RNU1-19P, MYO10, TEKT3, ENSG00000248763, TRIM60P16, OASL, RNU6-992P, FAM133A, C11orf58, NEMF, SCPEP1, AC073257.2, ENSG00000258427, RGMB-AS1, FAIM2, ENSG00000279330, SUMF2, MERTK, PIP4P1, GOT1, SLC12A8, DUT, NSD3, LOC124900300,
TMEM192, SMARCAL1, TNPO1, ENSG00000185390, GNL3, RNA5SP202, GPR55, CASP8, GFM1, WASHC3, ENSG00000253603, MRPS30-DT, EYA1, LINC01152, AC012508.2, GRB10, PUM2, MED13L, RNU6-1213P, SERPINE3, ENSG00000269533, ENSG00000234036, WDFY2, AL109914.1, RNF31,
CACNA2D4, OR2Q1P, MITF, ACSS2, NSMF, LINC01871, CYSTM1, LRMDA, ATP7B, AL513314.1, BZW2, RN7SL743P, ARHGAP25, RNA5SP146, BPHL, CALD1, ENSG00000253047, GLYAT, COX7A2L, ZCCHC7, PEX6, ICA1L, GARIN5A, AC004637.1, TRAPPC6B,
RPL36P10, TRAJ7, RPS28, GALNT9, PRKACB, RPSAP65, AHCYL2, ENPP6, ENSG00000262810, LINC00365, ENSG00000283208, ORMDL3, ENSG00000228044, LINC01605, LOC105369187, FKBP11, GOLGB1, RPL23AP76, ENSG00000229097, SIRPD, DNAAF8, PARD6A, COMMD6, ENC1, LINC01619,
AC007950.2, GAD1, RNU6-351P, ZFYVE27, SPAG4, RIC8B, LIMA1, LERFS, SLC25A46, TAS2R30, MAPKAPK5, IBA57-DT, RPL7AP15, PDCD6IP, EIF6, SLC25A36, ROGDI, MBTD1, ENSG00000224078, CDH18, LIPC, UBA7, SMG8, SH3PXD2A-AS1, FABP5P6,
LRRIQ1, AC019209.1, MUC4, ZNF276, ATP8B1-AS1, PDXK, MYO3B, U62317.1, PSMB3, PHGDH, CSGALNACT1, FNIP1, CD36, PHF8, MYO9B, TSPOAP1, CHMP7, LINC02540, TBC1D1, RPS20, SLFN12L, TRIP6, MED28-DT, LINC01370, CCT5,
MT-TK, TRNT1, USP9X, GNA15-DT, OR7E47P, RPL13AP12, WBP1, ENSG00000225259, RN7SL679P, TRPA1, SAV1, MTHFD2L, APC2, ZCCHC8, NELL1, SMU1, PRKCH, SMARCA2, ABCE1, LOC124904986, KRT25, DPF1, MTUS1, MIR3929, CYP19A1,
SMIM18, MFHAS1, UNC13C, RASGRP1, CCDC15, TTC16, JMJD1C, MIS12, MAP3K7CL, RBM27, AL121944.1, RNF139, IVL, ZBED11, SCARB1, RGS3, ENSG00000253670, NFKBIA, RGS9, RASGEF1C, ENSG00000261332, LTN1, LOC105370109, SNRK, LOC389602,
PDE4D, PPP1R36, SLC38A4-AS1, ZC3H4, DAAM1, RBM42, ENSG00000233860, LAMP5, RAD54B, CD244, RNU6-426P, MYL5, IRAG2, AL589745.2, HTD2, USP54, GZF1, ENSG00000253049, ERBIN, RN7SL30P, AJ239322.2, PNN, AC011524.2, LCT-AS1, RMND5A,
MAFF, ALDH7A1, PRR19, ARHGAP26, ENSG00000225039, CPE, ZNF16, MROH1, ENSG00000231169, ARIH1, ZMYND10, TNFRSF1A, TEX41, UBN2, YIPF1, ALAS1, H4C5, SBF2, OLFML3, RN7SL863P, LOC105372165, PLEKHH3, GML, SNAPC5P1, RACK1,
MARS1, ENSG00000133961, AC007610.2, VGLL4, CASP1, VLDLR, HDAC2, STX1A, ANKS6, LOC102723690, BTG2-DT, FOXN1, SAR1A, SLC39A13, AC015912.1, TECR, ATM, MGAT5, LPGAT1, RPS6P17, ENSG00000281126, CATSPER2P2, GPR137B, ABCF1, TOR1AIP1,
ENSG00000280050, TCP1P3, MYH11, TBCD, SREK1IP1P2, ENSG00000254557, MTND5P10, ZBTB35, AC006967.2, AGTPBP1, OR2L5, PKIB, AC078906.1, CORO1A, ODF2, KCNMA1, DNAJB6, AL360089.1, LINC02863, AC104777.1, C12orf43, AIP, TRAV12-3, CCDC159, AMN1,
AC008149.1, RNU6-1121P, AC109460.4, AL139099.4, LINC01227, LPAL2, JOSD1, WSB1, ENSG00000270500, TRMT1, P4HA2, AP000786.1, MSRB1, PTPN22, CCDC180, DENR, GALNT3, LARGE1, SEC14L1, BAIAP2, KRTAP4-9, BCL2, TRAF3IP2, LINC02524, TEX26-AS2,
AL157400.5, TMA7B, SMIM20, CCR1, AL022329.2, ENSG00000260404, ANKUB1, LOC100506235, FBXW11, ZNF577, UTRN, AF131215.4, RPL21P88, MIR196A1, ZNF438, TMTC1, ENSG00000234663, SMARCD3, ENSG00000266561, CTNNB1, CLASP2, SMCO4, GSTO2, NFIL3, MIR4799,
ENSG00000227959, AC008700.1, CBFA2T3, ETF1, CYYR1-AS1, MIR8079, AL161729.2, ENSG00000279164, ABT1, ENSG00000256128, ENSG00000272827, ENSG00000219575, ENSG00000271443, MIR5194, TRIM2, ARL15, GDI2, RPL36AL, LINC01111, FLVCR1, SLC9B1, GARS1, LOC105369167, OR4A43P, IGLV2-8,
URGCP, MPP7, TBXA2R, RPL6, DOCK10, RANBP3-DT, AC087521.3, ERCC5, KTN1, GRSF1, HMGN1P23, NDUFV3, MAPK13, AC092925.1, C9orf72, EIF1, LPP, AMPD3, AURKB, FOSL2, ARHGAP24, STYK1, MX2, AC092435.1, PHF12,
HSPA8, NAV2, ENSG00000259821, IL23R, ENSG00000235513, ANTXR1, DPPA3P9, DDX10, THAP9-AS1, AC036214.2, PPP3CB-AS1, ENSG00000227036, LPAR2, PPID, NUDT17, EHD1, NRXN1, TNFRSF10B, RNU7-119P, MEMO1, LHFPL5, CNOT10, SLC2A1, ENSG00000236292, RGS20,
NGLY1, NELFCD, GGT1, GTF2I-AS1, LYST, RTP1, AL445228.1, COL19A1, RNU6-1069P, RNU6-725P, AC009446.1, ENSG00000257155, WDR82, RNA5SP168, VDAC1, MAP7D1, SNX11, RHEBL1, MAPKAPK5-AS1, FCAMR, TTC3, GALNT14, TMBIM6, ENSG00000258215, SLC39A12-AS1,
TRAJ34, VPS4B, ENTPD7, GAPVD1, BMP7, OTULIN, RNA5SP85, RMI2, AC026108.1, BCAN-AS2, LINC02174, TARS1, ISG15, AC068058.1, SEPTIN11, COL7A1, RN7SL519P, ENO1-AS1, ENSG00000275693, NGEF, ACSM3, SREBF2, GPHRB, RPL17P38, HHATL,
MLH1, ZNF627, PCAT19, GLYATL1, SPSB3, XPO6, SCNN1B, PRR3, HSPBP1, LAMA1, IL26, LOC124905134, ZRANB2, RAB7A, SEMG1, MICAL2, OPALIN, ENSG00000271027, STAT3, AL133371.1, CSPP1, SEMA3A, ZBTB44, TSSK4, KICS2,
RNU6-821P, TMEM116, H3P29, SOX6, CNOT2, MAP4K3-DT, LOC100420096, SCAND1, ENSG00000273272, PURB, ENSG00000254163, UBE2E1, ADGRE3, SLC35F3, KLF6, C10orf88, MROH7, ANKS3, ATP6V0A1, M1AP, NCKAP1L, LINS1, PALM, ASAP2, TNFSF15,
TFF1, SLC25A19, ENSG00000227925, NCBP1, ENSG00000258404, ENSG00000254552, BIN1, CHRNA6, AL356361.2, SKIDA1, QKI, GC, TOMM22, ARB2A, RFC3, GRAMD1B, AC103726.1, SAP130, GALNT11, HHLA2, LRWD1, SERAC1, MIR7160, RN7SL480P, AC080013.6,
FILIP1, ADNP2, EP300, RNF103, LRIF1, PBRM1, CIROZ, ENSG00000219993, SLC35E4, CTNS, CCRL2, SLC35A5, ZBTB17, EPS8L1, DYNC1LI2, PLS1, CTTN, GPI, SCN8A, SPATS2, IPO5, AP003027.1, DYNC1I2, ASB15-AS1, ATP5MC2,
MIR4733, AL645465.1, ABHD4, PTCSC3, CFL1P1, LOC124904701, CSTF2T, AL450469.1, ENSG00000224614, ENSG00000279865, RBMS1, AC010504.1, CADM1, RNU2-34P, MDM2, AC037486.1, EML1, AC017076.1, C22orf46P, AC116021.1, NCF4-AS1, EBAG9, GPN3, CCDC167, ARHGAP22,
R3HDM2-DT, SEPTIN7P2, ENSG00000260803, ENSG00000223899, LDLR, LINC02476, SLC25A15, AC114956.3, LINC02642, CAPN11, ENSG00000261416, WBP2, RN7SL304P, MIR4729, ENSG00000267634, PGAP1, ENSG00000271526, ENSG00000146147, MTCO1P11, FBXO39, ENSG00000105694, DNAJC27, AL137802.2, RNU6-319P, ENSG00000275372,
ZNF292, USP7, RPL34, BLM, AC012181.2, PTRH1, ZNF543, LINC01501, FGG, FAM186B, FAM228B, AL158832.1, ENSG00000251003, PRRC2C, EHHADH, DNAH7, ABITRAM, AC007881.3, AD000671.3, TSPAN19, TBC1D12, NCAM1, TNFAIP8, RSL24D1, EVPLL,
RNU6-951P, AL807740.1, KRTAP6-3, HLA-V, SCLT1, AC098868.1, CLDN14-AS1, DCTN4, ENSG00000262147, NBN, AC004817.3, ACAT1, SEPTIN2, AL020997.2, SPHAR, TENM1, TAB2, LINC02292, SCYL2, ENSG00000268889, CRADD, HSDL2, LINC02983, PUS10, TRAV2,
LOC101930276, ENSG00000259215, VLDLR-AS1, ENSG00000264296, FBXO25, UBALD1, DBI, KAT7, IARS1, SNU13, AL161756.1, NRG4, ENSG00000174840, AC007728.3, TAS2R15P, LINC02380, GALNT18-AS1, TAL1, FAUP4, CTSZ, CRISP3, AC019197.1, AC022903.1, RRAGAP1, C1orf50-AS1,
RHOJ, ENSG00000256552, RPL5P31, IL31RA, PAFAH1B2P2, ARSG, NDUFAB1, ZNF77, BCL2L10, ENSG00000269012, PARAIL, GZMB, AC145207.2, LYRM9, AL031772.1, LINC02265, CFAP96, RNU6-348P, ENSG00000255338, SGPP1, ELP5, ENSG00000272273, PRPF40B, HSD11B1-AS1, SLC38A6,
ITGA6, SLMAP, ING4, PRSS2, KRT5, CPLX1, SAMSN1, ARHGEF26-AS1, SMARCC1, YTHDC2, SLC39A9, RNU6-798P, RN7SKP127, TMEM63B, ENSG00000220506, TM9SF2, PDGFA, PIK3C3, ENSG00000257193, AC104791.1, MTND5P11, FCRL1, ARL8A, POC5, APOOL,
POLDIP3, GAPDH, AC005224.1, PREPL, KSR1, CD9, SLC25A45, TGFBR1, GPAM, TMEM39A, SFPQ, ENSG00000184220, ZNF830, ENSG00000279863, ZBTB43, CREM, MIR8074, AL160004.1, MRPS17P5, HDGFL3, PSMA3-AS1, SETD5, LINC01409, ANXA6, VPS9D1,
PMFBP1, EFCAB14-AS1, CFAP107, ENSG00000263682, HTT, CT70, CCR5, GLYCTK, ENSG00000277408, DENND6A-DT, SLC2A1-DT, RPS27, PCLO, ENSG00000251301, PSMC3P1, SPNS3, CCDC136, SYNCRIP, RPL26P35, CEP41, PSD3, MRRF, FCRL4, FAM227A, METAP1D,
FOXP1, AC009159.1, SOD2, TMEM97P1, ENSG00000253810, RPL22L1, LOC101928446, AC103987.2, GLRX5P3, AC137936.1, ENSG00000279591, PDSS2, H4C16, ATG13, PLEKHG2, NPW, SULT1E1, LOC124902827, RPS15AP16, FSTL5, ENSG00000271600, TRPM8, KLHDC8A, ENSG00000216324, GEMIN8,
IL40, ENSG00000279243, RBM27-POU4F3, UBE2F, WARS1, ARF1, CHPF, MIR4528, MSL3, CRTAM, MIR4482, ENSG00000224157, BTG2, ENSG00000228917, LINC02971, SCYL2P1, UBE2Q1, LOC101927018, SPOCK3, ENSG00000240048, RAPGEF6, LINC02040, HSPB6, E2F2, RERE,
ITK, EIF3L, PRNP, ENSG00000234999, MIR4435-2, OMA1, PDCD2P1, SUN1, UBE2V1, KCNAB1-AS1, BRD7P2, ENSG00000230021, RNU6-592P, AP007216.2, ENSG00000251325, NSMAF, TMEM33, RPL23AP77, AC015563.1, ZFAND2A-DT, DLGAP1, ENSG00000239602, ENSG00000228928, SRFBP1, MIR766,
TMEM30A-DT, SNORD13, AC009509.2, LUZP6, IRAG1, MTCO1P53, PLOD3, ASB11, ABRAXAS1P1, PDGFRA, RAB8B, MIER1, COMMD5P1, LOC124904671, PINK1, NBEAL1, AC013652.2, ENSG00000224467, PRB3, FMO4, ENSG00000258535, LINC00415, RNU5B-4P, NUDT18, CDC37,
CAB39, UCN2, SLC9A9, AC113192.3, CEP44, UBASH3A, CHRM3, LINC01347, MTRFR, MIR4650-1, TUBB8P1, MIR126, ABCC10, L3MBTL3, AC108673.3, FHIP1B, STARD10, KRT8P50, ANKRD54, VIT, TTK, BNIP2, DUSP22, RFK, LOC124900275,
LZTFL1, LINC00607, PLCXD2, SNHG15, NLGN1-AS1, LNPK, ENSG00000228234, WDR1, RPS3AP23, QTGAL, PAFAH1B1, HK1, FXYD6, ABCA7, AC074327.1, TNF, PCK2, EHHADH-AS1, ATP1B3, EIF4A1, JCAD, CHD9NB, TM2D2, CAV2-DT, TRMT5,
PTPN2, ENSG00000233820, HMGCS2, SYNGR1, MIR1245B, MATN1, RPS6KA1, ENSG00000240180, PHB1, ZNF641, LSM14A, PIM3, OSGIN2, LARS1, GCC2, MT-ND5, TNFAIP1, AP001341.1, AC090559.2, ADRM1, HMGN1P17, ENSG00000279114, CAD, NQO2, TRPC6P5,
RNU6-107P, ENSG00000231544, ENSG00000228327, ENSG00000280017, KDM2A, ENSG00000239238, AC136475.5, RNY3P12, FKBP9, VPS52, ZBTB21, SUGT1P4-STRA6LP-CCDC180, BHMT, YES1, SYTL2, LINC03189, LHX6, UQCRC2, ENSG00000280198, RNU4-38P, GPBP1, CNGB1, PAQR9-AS1, NR4A1, LCMT1,
PPIG, SPTBN5, RNU4-2, SBSPON, CFAP97P1, ENSG00000234174, FAM107A, PEAK1, AFF1, SCAT1, RNU7-193P, GLIPR1L2, TTC7B, SMG1, OSER1, ENSG00000213133, PRCP, CD160, AC103591.3, TTN, BCL2L1, AC127002.2, FAM184A, AC009093.4, RPL31P9,
RNU4-49P, RABGEF1, AC003092.1, KIF23, HES4, GNL2, ENSG00000235040, FLOT1, LRRC57, SLITRK6, NT5C3A, ENSG00000234142, SNORA61, TCP11, ATG2A, ZNF548, STPG2-AS1, NPLOC4, LOC105375875, ENSG00000250189, TOMM40L, ENSG00000259337, UBN1, UBXN4, AC022098.4,
TJP1, ENSG00000227198, TRMT11, ENSG00000269181, PRDM10, ESYT1, DIO2-AS1, NDUFS4, EVI2B, PASK, SARAF, ENSG00000269519, RPS10P6, ELF1, TTI2, GLOD4, DAB2IP, ENSG00000225205, DDX60L, IGKV1D-37, ENSG00000279368, AL596188.1, MIR548H5, LINC01068, APBB1,
AC022726.1, ZNHIT2, TRIM42, TOM1L2, KLHDC1, AC004672.2, WDR25, AHCYL1, ADGRG1, TBL1XR1, RIOX2, TSEN15, CELSR1, HEATR5A, CLEC1B, FAM114A2, IBTK, ENSG00000249085, DUSP1, ATP1B1, LCLAT1, UNC50, LOC124900632, OARD1, MIR8063,
PFKFB4, ENSG00000255159, MTOR, ENSG00000272779, SKIL, PDCD6IPP1, MAPKAP1, DTNB, ENSG00000278859, ZNF443, ARNT2-AS3, ENSG00000255539, SNAP23, KRT6A, CACNB3, OR4A9P, KIFC3, RNU5E-4P, FBXO21, ENSG00000279684, ENSG00000262001, MYCBPAP, SCUBE1-AS1, HOXC6, NR3C2,
LINC01623, SHPRH, ENSG00000261054, TBL1X, TNC, FANK1, NANOS3, LINC02709, CCNK, AC013549.3, PDP1, RUBCN, LOC102723831, LINC02263, XRRA1, PHYKPL, ITIH4, ATP5ME, UBR4, C1D, SPRING1, GRID1-AS2, ARHGAP30, MTTP, ERAP2,
RMST, RNU6-466P, PGAP2, BNIP3P19, MAGI2, LINC00604, LINC01630, WHR1, ENSG00000271350, RASGRF2, IFT20, CMTR2, ARHGEF38-IT1, STXBP6, ENSG00000175779, ENSG00000250100, ILF3, ENSG00000262492, IFT122, NALCN-AS1, AP001178.3, FCAR, BCL2A1, DGUOK, TRMT112P2,
SNORA40C, PLOD2, FER, PBX1, ENSG00000237953, TCAM1P, AC130371.1, ANXA2, ENSG00000220804, RHBDF1, MYOCOS, RTN3, ADGRD1, ENSG00000233854, TRHDE, ZFAND3, TRIM49, AC017002.1, AC126696.1, CHAF1A, PAK1, FBLIM1, CEBPD, ENSG00000248278, RNU6-1013P,
PPP2R3A, PHF11, MIR4796, PRDM1, SUN2, DENND2B, KDELR3, KLRC1, COMMD3, CD63-AS1, HMGCL, CLECL1P, KIAA0319L, AC002428.1, MIB1, LOC124900792, NAA80, ABCD3, H2BC12, EML2-AS1, CCR3, OR2T1, TERF1, RN7SKP50, ENSG00000244301,
AC138123.1, ABCA3, AC005920.4, EPRS1, SNORA70B, FOXRED1, TATDN1P1, AC073842.1, UTP18, SPAM1, ENSG00000251571, LARP1, LINC01671, JAML, LUZP1, NPM1P52, RNA5SP68, CTU2, ENSG00000278144, DOCK8-AS1, AC064807.4, NDUFV2, ELN-AS1, ARPC5, XRN1,
IGBP1, PKNOX1, AC105105.1, SLC25A44, DFFB, ENSG00000260778, LY9, PKNOX2, ENSG00000225574, MARCHF1, RPL5P32, ENSG00000283187, ENSG00000256843, RPL12P23, ENSG00000280904, POLE4, AC091860.2, LOH12CR2, GTF3AP2, NFKB2, NUP205, AC005912.2, ORC2, ZNF678, ENSG00000251744,
IQGAP2, PPP1R12B, EFCAB13, LOC124900352, MTHFD1, TBC1D2B, AC087190.2, LINC00642, MTND2P21, CRYZL1, EFCAB11, CSNK1D, AC243965.2, ENSG00000270269, TEAD1-AS1, P2RY6, PMPCB, PPP1R16B, RN7SL346P, AC016831.1, GPR183, MIR4522, TARM1, COX6CP5, RECQL5,
NDUFAF2, CD101, ENSG00000279753, ENSG00000262495, C9orf43, ARG2, SNX5, AC137630.3, SCAI, IFT172, SEC31B, LRRFIP1, ENSG00000226783, CEMP1, GSN, RPS15P1, FLAD1, LOC124900442, LOC101927588, OR10A4, PRRC2B, MEOX1, ENSG00000249352, STAT1, LYRM7,
RNF44, VIM, PCDHA5, TMEM140, CDC14B, MMP7, ENSG00000254638, ENTPD1-AS1, COX8C, CD68, NR3C1, ENSG00000258168, RPL7P44, H1-4, THOC2, LOC101927608, HAUS2, CACNA1B-AS2, ENSG00000228639, GPR160, NPAS2, AL022724.2, ERCC4, ENSG00000255958, RNF183,
CLDND1, ZNF8-DT, ENSG00000233047, DUSP16, AC005999.1, CMKLR2, ENSG00000196295, SAP30BP, AC068189.1, LRRC43, TNFSF14, SEPTIN12, MIR298, CASP4, RUBCNL, ENSG00000252204, ENSG00000256950, PPP2R5B, RN7SL69P, AC090340.1, ACOX2, LOC124900375, ZNF589, ENSG00000280530, MBTPS1,
CCNG1P1, CNN3, ENSG00000255835, PNLIPRP1, TTC13, ENSG00000250496, LOC100287355, ANXA4, CEP85L, REG4, MSANTD2, DIMT1P1, TNFAIP3, CHI3L2, SAG, AARS1, INPP5B, AC092953.2, ANAPC7, RGL4, KRTAP25-1, FDXR, USP49, HNRNPM, GREB1,
NDUFB5, ENSG00000243494, ZBTB14, TUBB4BP6, ENSG00000248578, ENSG00000158747, C19orf48P, MDP1, ENSG00000261711, RGSL1, MS4A6A, SCG5, LOC124904613, AF230666.1, ENSG00000255443, LINC01365, ATP8B2, IRF2-DT, ENSG00000279029, NAP1L4P3, TOX4, GPN1, SASH1, AP006333.1, AC011995.1,
MED15P9, DGKE, PEX14, CBX4, RNU2-63P, HSD17B7P2, SLC25A23, ZFP41, ENSG00000275294, ENSG00000273047, STARD7, DPP4, MAP2K5, ENSG00000236341, RNF166, CFAP52, CCL4, KCNN4, DDX51, RN7SL652P, NIPAL2, SRD5A3-AS1, CIAO3, CTHRC1P1, LOC105377043,
RBM47, UBE4B, AC016717.1, SPATA31G1, SNTG1, TMEM243, ESS2, LOC100287840, ENSG00000271714, PDLIM3, GAS5, AL590378.1, ITPRIP, MIR30E, NAPSA, ENSG00000231726, EEF1A1P46, SLC7A7, P2RY12, SELENOP, CCNL1, CCDC66, LIN37, ENSG00000233933, MPO,
RPL31P24, RNY1P11, CNOT12, ENSG00000269945, AL117332.1, AC100781.1, DOK1, LINC01206, RAB39B, ENSG00000243674, TPRG1-AS2, MTND5P31, FABP5P5, NAGK, IGHV3-73, MAP3K13, LMNA, CCR7, HMGB4, FRG1, ATP2B4, RAB37, SPON2, ATP9B, CSK,
RN7SL473P, LOC100133225, CNGA4, MEIS1, KCNMB2, SUPT3H, LSR, RSF1, LINC02608, MTND1P27, RETREG1-AS1, CDK5RAP2, LYRM1, ENSG00000280193, AC012358.3, DUSP10, RNU6ATAC4P, ASXL1, CRYGN, LRRK2, CLDN5, ENSG00000276755, ZNF460, CDC7, RPL24,
G6PC3, CILK1, AOPEP, OPA1, P4HTM, SUGP2, AC003991.1, ENSG00000255790, MIR924HG, ZNF24, KEAP1, ENSG00000228274, ENSG00000236442, NUCKS1P1, LOC105370764, BX284668.6, TP63, PRPS2, TFRC, ENSG00000226441, PANK1, FCER2, PHKB, LINC01258, AC034238.2,
PRPS1P1, IRF2BP2, SFTA3, LINC01634, LOC124900193, FBXO3, LINC01635, CMC1, NOLC1, OPN5, H2BC16P, NSMCE2, AC072062.1, SHKBP1, UQCC4, DRC1, AZGP1, TTC39C-AS1, AC005392.1, Metazoa_SRP, RRN3P1, SNX2, SEMA4D, ZC3H11D, TNFSF9,
ENSG00000273184, AC100778.3, ENSG00000272693, IQGAP1, INTS4, SLC35H1, CISH, ENSG00000255311, ZDHHC17, DYNC1H1, RN7SKP209, UCHL3, MIR6888, RNU1-8P, ENSG00000272772, LINC01506, HELB, KDM4C, MTND2P4, ZC2HC1C, SLC10A5, FRMD6, BYSL, AC026803.2, SLC37A3,
TMEM156, PPA2, ODAD1, ENSG00000236115, DOCK8, MTND2P2, ENSG00000267318, SSBP1, CATSPERT, EZH1, IGHV3-57, CBX3, ENSG00000235617, INPP4B, ENSG00000252410, PIK3R1, MRPL55, PLCD3, BAZ2B, RNA5SP486, RAB2B, ENSG00000240163, SHISA5, ENSG00000229468, LOC105376944,
GPR137, LRRC42, FRRS1, RNF212, EXOC4, PRDX1, VAMP5, NAXEP2, PRECSIT, AL445222.1, ERAP1, AC027338.2, SEPTIN7, ADAMTS1, HAS2-AS1, ENSG00000227097, AP001595.1, TRMT44, ZNF76, XPR1, BNIP3P10, MAN2A2, ALDH1L1-AS1, RNU6-505P, RNH1,
ARID4A, NUP188, EXOSC10, ENSG00000258026, ENSG00000249312, ARIH2, ENSG00000258373, GKAP1, RDH13, ENSG00000278026, SH3GLB2, CNR1, CDV3, AC069079.1, MTMR4, AL157937.1, CCNG2, PSME2P2, PYCR3, TRIB1, RIMKLB, LINC01322, ENSG00000248092, ENSG00000250202, IST1,
LYRM4, ENSG00000197943, BAG1, ENSG00000236325, GPATCH4, CNTROB, KIF26B, NEK11, PLD3, HMGN1P6, DEGS1, METTL3, LINC01053, AC005972.3, ANKRD53, NUP98, TEMN3-AS1, ZMAT2, APOBEC1, TACSTD2, MIR138-2, RN7SL643P, ZNF320, ENSG00000242573, RPL34-DT,
COX18, ATG2B, C4orf54, ENSG00000218890, LINC02048, MIR3662, RBBP6, ZBTB32, AL392172.1, ENSG00000279448, ENO3, ELK4, SOX2-OT, COCH, LOC441239, LOC100288637, HPS5, ENSG00000282885, ATG16L1, ENSG00000203709, ENSG00000248693, MED9, KCTD13, WDR76, TRAPPC9,
ENSG00000278952, PHACTR3, GYG1, SRA1, TADA2B, FBXO9, LAMP1, AL138478.1, ENSG00000273537, PCIF1, MSGN1, KCNK1, CD2BP2, ENSG00000259108, LINC00972, LINC02985, CHMP2A, PLA1A, AC007652.1, DGCR8, NELFA, TMOD1, LCP1, ERCC6, ENSG00000260328,
TOMM5, RPS3AP44, SIVA1, QTMAN, PALM2, EXTL3, AL158817.1, PCNX1, USP30, ZFAND2A, DYRK4, SEC23B, AL357054.4, ACAD9, MIR7977, ENSG00000249743, CYP4F12, DUSP8, ENSG00000270177, ENSG00000270729, SLC30A9, HSPD1, Z82244.2, AL109811.4, RIPOR2,
DGKA, MIR1302-8, FDPSP8, RNU6-55P, IL1R1, CDK11B, RNA5SP298, ATXN7L1, FBXO34-AS1, ENSG00000260031, WRAP53, AC012451.1, VSIG10, AP001172.1, LOC388282, LUCAT1, ENSG00000235813, SYT11, COG3, FRMD4B, JMY, STAMBP, H3C11, PIK3R4, ENSG00000255121,
SALL4, LINC02195, AC126177.8, USP3, POU2F1, HERPUD1, GPER1, OR4C45, HINT3, CD226, AGTR1, NDUFA12, SLC1A3, SLC49A4, ENSG00000254450, WDR36, LOC100421094, OPRPN, DIP2C, ZFYVE26, CYFIP2, ENSG00000271216, SUB1, SLC16A10, ENSG00000196951,
C2CD5, KLHL6, MTHFR, VPS45, FBXL5, FOXK2, RAB5IF, FCRLA, CD200R1L, BSDC1, SKIC2, RNU6-599P, AC024941.1, BUD31, PNP, KCTD16, TK2, HINT2, ENSG00000283554, RN7SL716P, KCNMA1-AS1, RND1, NACA4P, SYNE2, SNORA80D,
LINC01498, HSD17B11, ENSG00000225511, REPS1, TMEM105, APTX, AC009063.1, ATL1, LGALS3BP, ENSG00000256966, KIAA1217, GTF3C1, SNORA44, RBM22, ENSG00000283511, NR1H2, CASP6, FBL, TMEM150B, APELA, GALNTL5, ENSG00000227568, TIAL1, AC093503.1, VWA8
